# cyclic-nucleotide phosphodiesterase activity

Organism: Danio rerio
Source: Gene Ontology annotations
Aspect: molecular function
Evidence codes: IBA biological aspect of ancestor; IEA electronic annotation

Catalysis of the reaction: a nucleoside cyclic phosphate + H2O = a nucleoside phosphate.

Genes annotated directly (1):
- mpped1 (metallophosphoesterase domain containing 1): enables, IBA

Genes annotated directly: enables, IEA (4):
- pde3b (phosphodiesterase 3B)
- pde10a (phosphodiesterase 10A)
- pde3a (phosphodiesterase 3A, cGMP-inhibited)
- pde7a (phosphodiesterase 7A)

Further genes annotated to more specific terms (25):
- adprm (ADP-ribose/CDP-alcohol diphosphatase, manganese dependent)
- cnp (2',3'-cyclic nucleotide 3' phosphodiesterase)
- pde11a (phosphodiesterase 11a)
- pde11al (phosphodiesterase 11a, like)
- pde1a (phosphodiesterase 1A, calmodulin-dependent)
- pde1ca (phosphodiesterase 1C, calmodulin-dependent a)
- pde1cb (phosphodiesterase 1C, calmodulin-dependent b)
- pde2a (phosphodiesterase 2A)
- pde4a (phosphodiesterase 4A, cAMP-specific)
- pde4ba (phosphodiesterase 4B, cAMP-specific a)
- pde4bb (phosphodiesterase 4B, cAMP-specific b)
- pde4ca (phosphodiesterase 4C, cAMP-specific a)
- pde4cb (phosphodiesterase 4C, cAMP-specific b)
- pde4d (phosphodiesterase 4D, cAMP-specific)
- pde5aa (phosphodiesterase 5A, cGMP-specific, a)
- pde5ab (phosphodiesterase 5A, cGMP-specific, b)
- pde6a (phosphodiesterase 6A, cGMP-specific, rod, alpha)
- pde6b (phosphodiesterase 6B, cGMP-specific, rod, beta)
- pde6ha (phosphodiesterase 6H, cGMP-specific, cone, gamma, paralog a)
- pde8a (phosphodiesterase 8A)
- pde8b (phosphodiesterase 8B)
- pde9aa (phosphodiesterase 9aa)
- pde9ab (phosphodiesterase 9ab)
- pde9ac (phosphodiesterase 9ac)
- si:dkey-219c10.4 (si:dkey-219c10.4)

Identifier: GO:0004112
Parent terms: is a phosphoric diester hydrolase activity
Child terms with annotated genes: 2',3'-cyclic-nucleotide 3'-phosphodiesterase activity (1); 3',5'-cyclic-nucleotide phosphodiesterase activity (27); 2',3'-cyclic-nucleotide 2'-phosphodiesterase activity (1)
